Gene list: Abnormal Left-Right Axis Patterning MP:0001706
Species: Mus musculus
Database: Enrichr library MGI Mammalian Phenotype Level 4 2024
Set type: genes associated with a phenotype
Resource: http://www.informatics.jax.org/

Genes (52):
Ift88, Itgb1, Pigq, Ift172, Mbd4, Smo, Ift57, Sufu, Nodal, Mgrn1, C2cd3, Dnah11, Cfc1, Tctn1, Kif3a, Cited2, Foxj1, KIAA0586, Ift122, Dand5, Nkx3-2, Cimap3, Pitx2, Acvr2b, Dnaaf2,
Pkd1l1, Mgat1, Clxn, Kif3b, Cep20, Rfx3, Pcsk6, Nphp3, Lefty2, Pkd2, Krit1, Pierce1, Hira, Cc2d2a, Dync2li1, Disp1, Ift46, Rpgrip1l, Smad5, Zic3, Gdf1, Arl13b, Noto, Hsp90b1, Stil,
Dync2h1, Alg5
